Enlarged epiphyses
Homo sapiens, Human Phenotype Ontology gene annotations

Increased size of epiphyses.

Identifier: HP:0010580
Synonyms: Large end part of bone; Large epiphyses; Widened, distorted epiphyses
Parent terms: is a Abnormal epiphysis morphology
Child terms with annotated genes: Bulging epiphyses (5); Enlargement of the proximal femoral epiphysis (2); Enlarged epiphyses of the phalanges of the hand (2)

Genes with this phenotype in their diseases (7):
- CCN6 (cellular communication network factor 6): Progressive pseudorheumatoid dysplasia (ORPHA:1159, occasional); progressive pseudorheumatoid arthropathy of childhood (OMIM:208230)
- COG4 (component of oligomeric golgi complex 4): microcephalic osteodysplastic dysplasia, Saul-Wilson type (OMIM:618150, 13/13)
- CKAP2L (cytoskeleton associated protein 2L): Filippi syndrome (ORPHA:3255, frequent)
- NKX3-2 (NK3 homeobox 2): spondylo-megaepiphyseal-metaphyseal dysplasia (OMIM:613330)
- COL2A1 (collagen type II alpha 1 chain): Kniest dysplasia (ORPHA:485, frequent)
- PIK3R1 (phosphoinositide-3-kinase regulatory subunit 1): SHORT syndrome (OMIM:269880)
- COL11A2 (collagen type XI alpha 2 chain): otospondylomegaepiphyseal dysplasia, autosomal dominant (OMIM:184840)

Further genes annotated to more specific terms (8):
- CLCN5 (Cl-/H+ antiporter 5)
- COL10A1 (collagen type X alpha 1 chain)
- CYP27B1 (cytochrome P450 family 27 subfamily B member 1)
- CYP2R1 (cytochrome P450 family 2 subfamily R member 1)
- GDF5 (growth differentiation factor 5)
- SLC34A3 (solute carrier family 34 member 3)
- TRAPPC2 (trafficking protein particle complex subunit 2)
- VDR (vitamin D receptor)
